Transcription factor: ZNF469 (zinc finger protein 469)
Species: Homo sapiens
Database: ChEA3 tissue library, heart
Content: genes co-expressed with the factor in samples of this tissue

Co-expressed genes (300):
COL5A1, FKBP10, RRBP1, PLOD1, KIRREL1, CLEC11A, MARVELD1, TMSB10, COL5A2, MRC2, PLXNB2, COL1A2, SLC2A10, P4HB, VASN, SCARF2, ADGRA2, CERCAM, CHD3, GPX8, SEC24D, MMP14, SHC1, EMILIN1, RCN3,
BOK, TBX18, COLGALT1, SYDE1, PXDN, NEK6, TMED3, HHIPL1, PLXNA3, NAGLU, LASP1, TTYH3, LOXL1, MAN1B1, PPIB, IRAK1, COL1A1, AGRN, SEC61A1, EFEMP2, IKBIP, SERPINH1, POGLUT2, LAMB1, PLOD3,
G6PD, SLC36A1, EVC, C17orf100, COL3A1, CNTNAP1, TBC1D9B, ALDH18A1, EXT2, AP2S1, TM9SF1, FN1, SCAMP4, COL4A2, CANT1, DAP, TRAM2, CDH11, FKBP9, OAT, NIBAN2, AP2A1, ABCC1, SPARC, GALNT2,
CDC42EP1, PRAF2, DCTD, TSPAN5, LRRC59, ADAMTS2, P3H4, APMAP, SLC38A10, SUMF2, PDLIM2, COL6A2, XXYLT1, ECE1, EHD2, GALNS, SLC16A3, GALNT10, SLC35C1, NHLRC1, AP1S1, RAI14, ARF4, COL4A1, PIEZO1,
RPN2, CSRP1, SLC39A7, LOXL2, TMED9, PLXND1, QSOX1, HSPG2, MYDGF, PYCR1, LGALS1, GLMP, PAPSS2, ITGA3, SLC25A43, SEC16A, ITGA5, VAX2, EVA1B, SURF4, ABC13-48559800H2.1, TSSK5P, MYO9B, ACLY, TWF1,
PLIN3, TPST1, STIMATE, GANAB, AMOTL2, ATP8B2, LMF2, KDELR3, SPRN, SCRN1, TRAF7, MAN2B1, PPP1R18, FAM114A1, IDUA, SLC9D1, NQO1, PLPPR2, TP53I3, ACTN4, PDIA3, EVA1A, ANTXR1, LRRC17, ENTPD7,
TCTN3, MXRA8, ERGIC1, MFAP2, SSR2, FKBP14, RAC2, KSR1, NXPH4, HDLBP, CD276, PHETA2, ALDH1L2, SEC31A, NECAP2, SHISAL1, GNG12, UBE2Z, FAM53A, DDOST, ANXA2, C1orf198, PDIA5, TIMP1, NDST1,
LGALS2, SLC52A2, VKORC1, BMP1, F2R, TPM4, SEC13, SUSD1, NCS1, GBA1, ARSI, AMPD2, PLXNA1, SNX33, COL6A1, PNMA2, CMTM1, KDELR2, SARDH, SEL1L3, FSTL1, RAB11FIP5, P3H3, RIC8A, SLC26A1,
TP53, KIF3B, MOGS, GLIS3, SLC35B3, HSF2BP, SDF4, ZYX, ANXA5, SLC39A6, MAPK7, GPR156, SIGMAR1, CDC42EP5, XPO6, RP11-686D22.7, SLIT3, PIK3R2, CA12, PGLS, INF2, S100A16, RUNX1, LRP10, SCARB2,
SLC35B2, ASPHD1, YIPF5, CNPY4, PIGG, ATP13A2, LAMP1, COPG1, TMEM214, CYBA, TSHZ3, LTBR, HIF1A, CIC, POLH, MTX1LP, ARHGDIA, PDLIM7, ARHGEF34P, PTK7, SLC22A23, CLSTN1, B3GNT9, CUL7, DBN1,
MEST, ULBP3, CLPTM1L, PCNX3, SGSH, SEMA4F, AP5Z1, KDELR1, TBC1D16, MAGED1, GLT8D1, EDEM1, ISY1-RAB43, ACTN1, MICAL1, TXNDC5, ATP13A1, LAMP2, MINPP1, CACNB3, ARSA, LOX, SUMF1, PTTG1IP, ABL1,
SEZ6L2, DEGS1, B4GALT7, PLBD2, AC234582.1, TBL2, C11orf24, RECK, MAN2B2, YKT6, BACE1, CAPN2, COL8A1, TOR1A, NAGPA, STT3A, CLMP, RARA, CDC25B, TNFRSF21, DPP4, EXT1, RASA3, MGAT4B, OSTC
